Organism: Homo sapiens
Source: Harmonizome dataset NURSA Protein-Protein Interactions
Set type: interacting protein
Association: protein-protein associations by co-occurrence of proteins in complexes recovered using IP-MS
Measurement: protein complex by immuno-precipitation followed by mass spectrometry

Genes (6):
EDC4, MEN1, DCP1A, KMT2A, RBBP5, ASH2L

Set: LAMA2
laminin, alpha 2. Laminin, an extracellular protein, is a major component of the basement membrane. It is thought to mediate the attachment, migration, and organization of cells into tissues during embryonic development by interacting with other extracellular matrix components. It is composed of three subunits, alpha, beta, and gamma, which are bound to each other by disulfide bonds into a cross-shaped molecule. This gene encodes the alpha 2 chain, which constitutes one of the subunits of laminin 2 (merosin) and laminin 4 (s-merosin). Mutations in this gene have been identified as the cause of congenital merosin-deficient muscular dystrophy. Two transcript variants encoding different proteins have been found for this gene. [provided by RefSeq, Jul 2008] (NCBI Entrez Gene Database, 3908)
Link: http://www.ncbi.nlm.nih.gov/gene/3908
